Organism: Mus musculus
Source: MSigDB 2026.2.Mm, Mammalian Phenotype Ontology

Members (6):
Fgf7, Liph, Pkp3, Scd1, Tmem79, Zdhhc21

Set: MP_MATTED_COAT
coat hairs sticks together to form clumps and does not lie flat
Exact source: MP:0003846
